clathrin-coated vesicle membrane
Caenorhabditis elegans, Gene Ontology annotations

The lipid bilayer surrounding a clathrin-coated vesicle.

Identifier: GO:0030665
Parent terms: is a coated vesicle membrane; part of clathrin-coated vesicle
Child terms with annotated genes: trans-Golgi network transport vesicle membrane (9); clathrin vesicle coat (16); clathrin-coated endocytic vesicle membrane (5)
Aspect: cellular component
Evidence codes: IEA electronic annotation

Genes annotated directly: located in, IEA (4):
apg-1 apb-3 unc-101 apm-1

Further genes annotated to more specific terms (13):
- apa-2 (AP-2 complex subunit alpha)
- apb-1 (AP complex subunit beta)
- aps-1 (AP complex subunit sigma)
- aps-2 (AP complex subunit sigma)
- chc-1 (putative clathrin heavy chain 1)
- clic-1 (Clathrin light chain)
- dpy-23 (AP-2 complex subunit mu)
- epn-1 (ENTH domain-containing protein)
- ncap-1 (NECAP PHear domain-containing protein)
- rsd-3 (ENTH domain-containing protein)
- unc-17 (Vesicular acetylcholine transporter unc-17)
- unc-41 (Putative stoned B-like protein)
- Y45G5AM.9 (Aftiphilin clathrin-binding box domain-containing protein;Clathrin_bdg domain-containing protein;Transcription factor)
